# negative regulation of glutamine transport

Organism: Homo sapiens
Source: Gene Ontology annotations
Aspect: biological process
Evidence codes: IEA electronic annotation

Any process that stops, prevents or reduces the frequency, rate or extent of glutamine transport.

Genes annotated directly (1):
- LEP (leptin): involved in, IEA

Identifier: GO:2000486
Parent terms: is a negative regulation of organic acid transport; is a negative regulation of amino acid transport; is a regulation of glutamine transport
Regulates: negatively regulates L-glutamine transport
